GO term: ribonucleoside diphosphate catabolic process
Species: Gallus gallus
Database: Gene Ontology annotations
Description: The chemical reactions and pathways resulting in the breakdown of a ribonucleoside diphosphate, a compound consisting of a nucleobase linked to a ribose sugar esterified with diphosphate on the sugar.
Identifier: GO:0009191
Synonyms: ribonucleoside diphosphate breakdown; ribonucleoside diphosphate catabolism; ribonucleoside diphosphate degradation
Parent terms: is a nucleoside diphosphate catabolic process; is a ribonucleoside diphosphate metabolic process
Child terms with annotated genes: purine ribonucleoside diphosphate catabolic process (26); pyrimidine ribonucleoside diphosphate catabolic process (5)
Aspect: biological process
Evidence codes: IDA direct assay; IEA electronic annotation

Genes annotated directly (3):
- ENTPD8 (ectonucleoside triphosphate diphosphohydrolase 8): involved in, IDA PMID:11985621; IDA PMID:16101300
- NUDT5 (nudix hydrolase 5): involved in, IEA
- ENTPD3 (ectonucleoside triphosphate diphosphohydrolase 3): involved in, IEA

Further genes annotated to more specific terms (30):
A0A8V0XQY2, ADPGK, ALDOA, ALDOB, ALDOC, BPGM, ENO1, ENO2, ENO3, ENO4, ENTPD4, ENTPD5, ENTPD6, ENTPD7, GAPDH, GCK, GPI, HK1, HK2, HK3, HKDC1, NT5E, PFKFB2, PFKL, PFKM,
PFKP, PGAM1, PGK2, PKLR, TPI1
